# Autosomal dominant spastic paraplegia type 8

Organism: Homo sapiens
Source: Orphanet rare diseases and associated genes

A rare, pure or complex form of hereditary spastic paraplegia characterized by early adulthood onset of slowly progressive lower limb spasticity resulting in gait disturbances, hyperreflexia and extensor plantar responses, urinary urgency and/or incontinence, muscle weakness, decreased vibration sense and mild muscular atrophy in lower extremities. It may be associated with complicating signs, such as sensory neuropathy, ataxia (i.e. mild dysmetria, uncoordinated eye movement) and mild dysphagia.

Associated genes (1):
- WASHC5 (WASH complex subunit 5): disease-causing germline mutation(s), PMID:17160902

Identifier: ORPHA:100989
Parent terms: is a Pure or complex autosomal dominant spastic paraplegia
